# MYB31 binding targets (part 2 of 2)

Organism: Arabidopsis thaliana
Source: Plant Cistrome DAP-seq (O'Malley et al. 2016)
Assay: DAP-seq on native, methylated leaf genomic DNA
Peaks: 19568
Target rule: peak summit from 1,000 bp upstream to 200 bp downstream of the gene start

Genes with a peak near their start, continued:
LIP1, TMT3, DREB19, EFR, AT5G41109, GSTU15, AT2G19660, AT4G33870, AT2G24310, PRR7, LpxK, SPL11, AKN2, AT1G65120, SMT1, PQL3, AT3G48450, IMPA-6, AT2G29520, AT3G19895, D-CDES, AGAL2, AT3G50180, HVT1, FCA,
WRKY8, NTL8, AT1G55090, AT2G27260, AT5G53050, DOT3, MAP65-1, AT3G43280, AT5G46530, ZFHD1, AT1G76065, GLIP5, AT3G66652, NAGK, AT1G67590, AT5G53590, AT1G15490, AT2G32785, KCS12, MCCA, QS, AT1G09665, AT4G25660, BZR1, HBP5,
AT3G05560, AT5G10160, LBD13, AT5G20700, MYB3R-5, AT3G05600, HMGB4, AT4G17840, AT3G10910, AT5G40400, AT3G50130, ROPGEF6, AT5G61660, ABCB2, AT5G58340, CAM5, AT3G23175, AT5G17090, AT5G49138, ROP1, GASA6, AT1G18270, PEX22, AT2G03460, BUBR1,
AT5G06260, AT2G45630, AT4G30097, AT3G51370, AT3G53770, AT2G31018, AT3G17580, PSAE-2, AT5G51420, CER1, AT1G33265, AR192, AT1G63550, GIF3, AT5G07430, AT2G20250, AT2G05755, AT4G20920, AT5G66211, AT5G04267, AT3G11230, AT5G62350, AT5G54320, OFP12, AT3G25260,
AT3G24730, ACYB-2, AT1G35333, AT1G15530, AT1G36992, BBX29, AT2G47630, ADT6, CYP82C4, SAR1, AT2G46375, AT2G37150, AT3G08490, BIOF, AT1G73530, AT5G38070, AT4G38092, APS1, ULP1B, AT2G22380, AT1G80620, AT2G21120, AT3G22290, AT1G02110, AT1G73885,
AT4G18100, AT1G15170, AT3G50150, AT3G17845, SGA2, AT5G65340, CYP83A1, AT3G51250, AT1G15010, AT3G11160, AT1G13160, EIF4E, ATN1, AT1G74240, AT2G38370, CPK32, TSB1, AT5G57860, AT2G43700, AT2G42760, AT1G08180, AT4G39020, CUL3, RLP55, AT2G35260,
AT1G20730, AT1G09320, CB5-D, AT5G08060, AT1G75460, VAD1, AT2G18970, CRK32, TPK4, ING1, PDC3, AT5G11230, AT5G39010, AT1G01450, AT5G43570, TRM24, SESA1, AT3G52110, AT1G20816, AT3G19300, AT3G22260, PBP1, ZIP9, AT2G27775, AT2G35208,
UMAMIT24, APD2, AT2G42470, PLP8, AT5G60010, AT1G74448, AT3G26700, AT5G51780, AT4G34960, AT2G15500, PMR5, AT1G14205, AT5G54150, AT4G39952, AT3G13950, AT2G05812, AGL72, AT4G26040, AT5G27120, RPL24, AT5G13970, CSD1, AT4G02720, AT5G63270, AT4G28000,
AT3G61010, AT1G64590, FTM1, AT3G45680, AT5G17795, AT2G35945, AT5G59330, AT5G61997, SAM1, AT1G12423, SS3, AT3G20260, AT5G41900, AT2G38580, ATERDJ2B, RLK902, ABCG23, AT1G62770, CYCD2;1, AT4G04680, AT3G19560, AT3G20680, AT1G03720, AT5G10980, NDP1,
AT5G33406, AT1G08270, AT3G01850, AT4G16380, CPN10, AT1G66820, TEL1, AT5G19590, EXO70D2, DJ1F, CCT2, AT4G00990, AT5G24100, AT1G44990, AT4G21920, OTP82, WRKY57, AT5G39410, AGL83, AT4G13040, CYP76C6, ROXY2, AT5G48210, AT4G05632, AT2G05530,
AT3G57070, AT3G61700, AT1G11340, AT5G37050, GRX480, AT1G17665, AT5G60460, AT4G13955, RAC10, ERF104, B120, AT4G24140, AT5G23760, AT3G54310, SIAR1, AT3G51650, AT3G61800, AT4G18970, AT3G13480, AT1G61840, AT4G17100, AT5G41460, AT5G16340, CESA5, JAL31,
AT1G63870, NTMC2T6.2, BDG1, NF-YC5, AT5G37140, ATG2, GILP, AT3G03560, AT5G62140, AT5G17910, AT1G32530, AT1G23030, DEG5, AT4G29970, HCT, AT2G37500, RGF6, UBA 2, AT3G49050, AT2G27340, PLDBETA1, CRK12, AT2G22510, HAC12, AT1G16100,
AT5G01160, AT2G43960, UXS3, AT5G17040, AT1G15430, AT5G64401, ZF3, AT4G25090, FTSH6, AT1G21470, AT2G46915, AGL38, AT3G52565, KT2, AT1G62730, AT3G25030, AT3G01450, AT4G35335, AT1G23750, AT5G16880, AT1G19190, MEE65, U1-70K, emb1381, AT1G76550,
AT1G75295, AFP2, AT3G52550, AT5G63150, TGA10, AT1G52820, SUS5, AT3G19080, AT5G22780, AT2G35585, AT2G22200, M10, AT1G75490, MAP70-4, AT5G14210, P5CS2, AT3G12260, arpc2b, AT5G17650, AT5G40030, ARF11, NF-YC6, AT4G28330, MS2, AT1G12500,
AT1G70640, MYB9, AT4G19865, AT1G24360, AT2G05160, EDA41, AT2G30530, AT3G02790, AT2G41312, ETG1, AT5G52180, AT5G19290, RABA5b, DOF6, MYB3, AT1G48610, AT4G38650, SWI3A, TSPO, PAP1, AT1G48315, AT2G24696, AT4G39290, AT5G15880, AT1G32090,
CYP86C1, APK, MYB67, AT1G03960, LCR14, AT1G06000, AT5G11140, AT1G67450, GH9B5, ROPGEF1, AT1G11330, AT3G13435, AT1G05980, NRPB1, NAC024, AT5G37280, AT1G35830, AT5G61330, AT5G54950, AT5G13770, PPCK2, CPK4, APE2, AT1G34580, CRK27,
VAMP714, AT3G26934, AT3G02430, WAK4, AT1G60200, AT1G63490, AT1G04810, AT1G26100, AT1G08050, FUT9, AT1G21140, FLN2, AT5G55320, AT1G19740, GPAT7, PIP1A, ST2B, LAS1, NAC007, AT5G60280, AT2G36500, AT5G06440, PCNA2, AT1G23640, PHT1;8,
AT1G52630, LAG1, AT5G42120, TBL42, NUDT22, AT1G36240, AT1G09060, AT3G02070, AT3G22920, RING1, RABE1c, AT5G55125, CAP1, AT1G33350, AT3G02670, AT3G43829, AT5G45475, AT3G60800, AT1G30660, AT1G07885, AT2G42770, AT2G40450, AT2G04220, AT3G55020, WAKL6,
AT2G01160, CNGC7, AT5G66370, AT3G26550, AT1G16350, AT3G55640, AT2G25010, AT3G11395, CEP3, AO1, AT4G35850, LECRKA4.3, AT2G16210, AT2G17723, AT3G21690, FRS9, AT2G36130, ML3, PYL7, AT1G76440, AT2G22660, AT5G26731, OCT4, AT5G50990, TUB8,
SOM, AT1G13610, NAC086, AT5G26710, AT2G30560, GR, MLO3, SERK1, AT2G06420, AT2G18810, TTN10, AT1G09480, CXE12, IRT3, AT1G34020, AT2G36480, AT5G26690, AT4G11340, AT3G07320, AT1G64910, PRK6, AT3G63090, AT1G23201, AT3G56740, AT5G44350,
PRORP2, TUB9, ALB4, MGT1, AT3G10260, KRP2, AT2G29430, AT1G06200, AT3G26616, AT1G25460, RBL12, scpl14, U1A, HIR1, CINV1, HPR, GUN1, AT2G35120, TPPF, AT3G02650, AT2G40920, AT1G80780, AT4G29030, AT4G20430, AT1G30750,
AT1G23965, AHP5, AT3G26730, MYB305, DYT1, FAR4, PANK1, AT3G43840, AT4G26490, AT1G35560, SSL1, HCD1, FIS1B, AT3G16432, AT2G34110, MFDX2, AT3G48980, ICME-LIKE1, AT4G26810, AT1G09510, AGL52, MEE26, AT5G52580, AT1G28830, AT1G02030,
SNOR37-2, AT1G16310, emb2458, AT2G45870, PUX5, CRF7, MAC3B, CDT1, PI-4KBETA1, AT4G17765, AT1G75150, MTHFR2, WIT1, AT4G17718, HSI2, AT1G20770, NPC4, AT2G11773, AT2G20721, CYP86A4, ABCG11, AT5G27460, AT1G15850, AT1G10090, CPK28,
AT5G08180, AT2G37930, MIR775, LpxD2, AT5G26990, MFP2, CLE43, AT2G43640, AT2G45434, AT3G51700, AT3G59780, PSK2, AT2G21430, cICDH, AT3G11490, GSTF3, ACLA-2, AT2G19350, DCI1, WRKY27, AT4G04750, CPR5, NDA1, AT1G09460, RLM1,
AT5G19950, GA2OX7, ARA-2, AT1G16820, TOC33, AT1G07560, AT5G03620, AT5G08780, RWA3, AT3G15536, AT5G64816, AT4G33760, DPB, AT4G22240, PUP16, AT3G56260, FRA1, AT1G33420, AT4G23470, IPK1, AT1G80630, AT1G69330, AT2G45040, AT5G42620, AT3G58930,
TKPR2, YLMG1-2, AT4G17690, IAA15, AT1G28350, CYP705A13, AT1G21340, AT2G37820, AT3G19508, ERF71, VFB1, AT5G57970, AT2G05910, GRX4, AT1G13240, AT1G80500, AT1G14070, AT5G26810, AT1G07795, AT5G10310, U6acat, AT5G24430, AT1G08790, AT1G16705, AT4G36105,
PAB4, AT1G30240, AT3G55070, AT1G77580, AMY3, AT5G63480, APT1, TRXF1, TRY, AT2G43320, AT4G31615, CYP82F1, ATG8B, PIL2, SEC15B, AT3G06105, PP2-B15, AT5G45060, TMM, AT1G77250, GP ALPHA 1, GSTU26, AT5G07620, AT5G45470, AT2G40480,
AT2G37580, NDT1, TIP, GAUT4, TRP1, AT3G57630, GAMT1, ATHM3, AT1G76190, AT4G10080, AT3G50840, AT4G36170, AT5G25340, AT5G41270, FAP3, AT4G36010, AT4G27870, TBL20, AT5G27890, ACS9, KCS2, AT5G48110, AT5G02025, AT1G14570, AT5G55340,
ASP5, AT5G14510, PEX14, HDA6, DEG9, AT2G17525, AT5G38650, AT1G65090, GH9B11, ELC-Like, AT1G36745, TCTP, AT4G40050, AT3G19100, AT4G39756, AT2G48130, AT3G59620, AT4G15240, CDC20.2, AT3G12880, AT5G20670, ABCG26, AT2G36290, AT3G51644, LTP5,
TI1, AT3G06470, AT3G12430, MOS4, AT1G64050, MIR164c, AT2G07280, AT5G54240, AT5G65609, KCS10, AT4G31760, JAZ1, AT4G20080, ECA2, AT3G20510, ECA3, KCS11, MEE53, CYCD3;1, AT4G01400, AT3G41979, AT1G13130, AT1G07728, AT1G27330, GR1,
AT4G02220, PERK4, PEX19-2, RABA2c, AT2G36026, PR5, AT3G53080, MBD9, AT1G17620, AT4G17453, AT3G11285, AT5G25820, AT3G01325, AT1G29790, AT1G73930, LACS2, DER2.1, AT1G52330, RECQSIM, AT5G19230, AT5G02330, SQP1, AT1G01210, AT2G40800, AT4G34215,
AT5G18403, NAC069, AT3G05545, AtIPCS3, PTR6, AT5G46874, AT3G29630, TDP1, AT4G16765, AT1G11060, RABA4D, AT5G47030, ABCI13, CRK29, SVL2, AT3G61870, AFR, SCRL5, HB30, AT1G17790, AT1G80150, PRR5, ABCG33, AT4G29690, IMPL1,
AT2G18770, AT5G66631, AT3G49840, AT5G56070, AT3G63400, ETL1, AT3G48440, AT2G40711, ORTHL, AT2G18162, AT4G21240, AT1G27050, HDG2, AT3G07900, AT3G60180, SGR2, AT5G16330, AT3G58450, YUC6, AT4G17680, AT3G17152, AT2G31990, MSD1, AT5G19729, AT4G12545,
BIK1, AT3G04300, AT3G44590, AT5G01250, ROH1, PGSIP3, AT3G07580, AT5G60590, AT4G29650, CYP86A2, AT1G70280, BT4, VSR7, AT5G62150, AT3G04732, AT3G18460, MYB83, ACR8, AT3G50200, AT4G05470, AT3G51915, LAP6, AT3G05345, AT5G02580, GMII,
CLE26, AT4G27020, AT5G23520, AT3G11780, AT4G02360, TPR2, AT5G27470, AT1G57700, TBL43, AT4G22110, RANGAP1, SBT1.3, NRPE3B, AT2G44330, AT5G05910, AT4G21323, ADF11, XTH20, AT1G74140, AMS, AT5G36930, GAMMA-H2AX, RTFL15, AT5G54790, GPAT1,
AT4G32140, EXPA16, TYRDC, AT1G67325, AT3G27040, AT2G24960, HSP23.6-MITO, AT3G19020, AT1G67530, APX1, AT2G32060, AGL30, Toc90, AT3G15630, AT5G66790, AT4G01870, ECT4, TRS120, ATCHX7, MYB42, AT2G24230, AT4G16830, BGAL5, AT5G20190, IQD28,
AT5G55210, IBR3, AT1G71235, AT5G19920, AT1G49740, AT3G07310, AT3G08640, AT4G09880, AT1G17450, GOX2, ETFBETA, AT4G10800, GAUT14, CYP735A2, LOX4, AT5G33280, AT5G02930, ATL2, P5CS1, AT1G61750, AT4G25030, RHC1A, AT4G39880, TRM6, AT3G09430,
AT4G04980, RPT2b, AT2G28200, CAC1, AT3G47020, GRP20, ALDH10A8, TOM1, AT4G22470, AT5G03204, AT3G04850, PAP8, bZIP43, AT4G16970, RFC2, AT4G18820, FLA11, AT5G04760, AT1G36940, emb1997, CYP71B6, EID1, AT3G61389, NRPB8A, AT5G01380,
AT5G51400, AT1G06840, AT3G06665, AT2G37420, AT3G60770, AT3G59880, TRB2, MYB4R1, AT5G49130, AT1G21790, AT4G31340, AT5G20500, AT1G53060, AT1G47480, AT1G09470, AT2G29340, AT1G22470, AT5G67540, AT1G74130, AT1G71015, AT1G10150, ADS4, AT1G09440, IMPA-9, AT2G20350,
WDR55, PFL, AT5G23665, AT3G59610, AT5G01460, AT4G16450, AT4G35820, SIRANBP, AT1G77520, AT1G60783, AT4G03723, AT1G03506, MEE22, MGT10, AT1G26550, AT4G18490, AK-LYS1, AT5G02570, AT3G20150, KCS20, AT1G64385, AT5G21960, CP12-2, AT3G04590, TOM7-2,
AT1G11230, AT1G19110, AT1G69210, AT2G43138, AT2G11890, UGT76E1, AT4G16080, AT1G69030, AT1G26815, AT1G03280, AT5G50130, AT5G28295, OLI2, AT3G10250, AT1G19130, AT1G26660, AT3G11450, AT4G24750, MMZ1, ARR6, HEN4, PUM16, AT2G38890, AT3G16175, CYP78A7,
CCB1, AT3G59110, AT1G33710, AT2G32430, AT5G26220, RWA4, CYP81D5, SHB, AT2G24370, AT2G25280, CDC48, AT2G22145, PRK, AT5G59240, EMB1270, AT5G62065, AT4G38940, AT2G41870, AT4G32350, AT2G16900, AT2G43480, PUM3, AT1G45110, PERK11, AT1G33811,
FLA12, AT2G38025, AT5G49260, LTP2, AT3G13940, AT3G18580, AT5G45700, RAPTOR1, ZDS, AT1G26515, NF-YA6, AT1G78990, AT3G53890, AT3G63380, PP2C5, TSBtype2, AT4G15680, AT2G12461, AT3G62710, AT3G15670, AT2G37070, AT1G53935, EIF3E, CNX1, AT3G60286,
AT3G11000, AT3G28040, PLC1, UMAMIT8, AT5G22580, AT3G10680, MYB33, MIOX4, AT1G49580, SOT16, AT1G26799, KIS, AT3G21300, SSR16, AT3G04960, AT1G67430, TPL, AT1G78860, RBP47A, AT4G05620, AT4G30690, FNR2, AT5G65300, AT3G23172, AT5G53100,
ACT12, AT3G10210, AT2G29250, AT1G15860, AT1G36230, AT5G23550, AT2G01610, SUN2, GOS11, AT3G28720, AT3G16930, AT3G46500, PER64, AT1G69610, XRN4, AT1G14549, XW6, AT4G32130, AT3G61390, AT2G33705, AT1G23050, AT4G19925, AT1G26610, AOX1C, AT2G35490,
MUB4, AT3G03626, SPL8, APS3, AT1G72110, AT4G33960, YLMG1-1, CPK7, AT4G11730, ATNTH1, AT1G51745, GCD1, LCR56, iqd9, AHA10, AT4G09930, AT1G26300, AT3G48060, LINC2, AT5G56350, CP31B, AT2G33000, PAO1, WAVH1, AT2G10975,
AT1G04290, AT2G33690, AT4G24530, AT3G07690, AT4G35733, AT1G05220, EMB2753, AGL94, AT2G24330, AT1G27850, MYB66, ATRPAC42, AT4G30390, PDE331, AT1G03510, AT2G35810, HIS4, PLP9, PWD, BEL10, AT2G46735, AT5G08250, LCR63, AT1G04800, PUB13,
AT1G68570, AT3G50780, EDS5, OXS2, IAA8, CYP710A1, AT2G01300, SMT2, AT4G22217, AT3G17540, AT1G36675, AT1G06960, AT3G51710, AT3G46110, PHIP1, EXPA11, NF-YB11, AT4G38640, AT2G14692, AL2, AT1G21528, AT4G18335, AT3G44810, MIR171b, AT5G63195,
AT1G26850, AT5G60240, AT1G26500, AT5G54780, TPR12, ATK2, BASS2, AT5G01710, NOXY2, HAT14, DOT1, AT1G70130, AT5G66150, AT4G38080, CYC1BAT, AT5G10410, AT2G40070, AT5G18950, ATIM, HOL3, AT3G24600, AT5G53588, AT3G59170, AT3G53640, AT1G07760,
AT1G66245, CDKC;1, ATPC1, AT1G03920, AT2G28940, VSR4, XTH17, AT4G10510, AT3G48810, MYB92, MIR844, RIN4, AT3G02490, AT1G67635, AT5G41290, SDR2, ZF14, AT1G53035, AT1G67470, HSD6, AT5G23970, AT1G67020, AT1G75190, AT4G38670, AT1G10900,
AT4G02465, AT2G22890, AT5G44570, 4CL3, AT3G63210, AT1G28570, AT3G50720, AT1G69760, AT2G36860, MTHFR1, HSP90.1, HTA12, AT3G33530, AT1G75570, AT5G06700, AT2G24280, AT1G64625, AT5G14530, MEE3, AT3G03140, SOT17, AGL104, AT5G56190, AT1G48570, AT3G58800,
AT1G44810, CDF1, AT5G25080, AT3G14960, AT5G55980, AT1G28280, PNT1, ARC5, AT1G15420, PRA1.A2, ACLA-1, ERF12, MAT3, AT2G01510, AT1G22180, AT3G05540, NSH5, ACD32.1, AT1G36942, AT1G50691, AT1G60400, AT2G43160, AT1G45170, AT4G10400, XTR6,
AT2G41080, AT3G24715, AT3G19790, AT3G62735, UGT71C4, PLL4, ATG8F, AT4G16550, AT3G63445, AT4G02410, AT3G08820, CER2, AT1G48750, AT1G34300, AT4G33080, CRK10, AT2G35155, AT5G60170, AT5G02540, PDE337, AT1G63720, AT2G28870, AT5G57650, AGP9, ABCB6,
SYP73, PEPR1, AT5G59105, HXK2, AT1G09310, AT5G06830, AT5G17160, AT3G18800, AT3G19360, AT5G56452, AT1G49960, PPH, AT3G19880, ABCG29, MIR823, QWRF3, CRK2, LSH1, AT5G07475, AT5G54980, TTL3, WAG1, GGPS1, LHCB3, UMAMIT43-psi,
AT3G48860, AT1G15890, UGT73B1, AT4G10160, FRB1, LSH7, PYE, AT2G22345, AT3G11640, AT3G56408, AT4G24231, AT2G47370, AT4G09731, AT4G28800, RSR4, NINJA, NAC023, AT2G35360, PLC5, AT1G24140, ILP1, AT5G48430, FUT3, CYP98A9, AT5G43450,
WRKY24, AT3G61670, AT5G23575, ZFP8, RSH2, AT4G16720, AT2G38304, AT4G16960, AT2G23960, AT2G32295, AT5G09655, WPP1, ARD1, AT2G35380, ABI2, CLT3, AT5G24820, AT3G55550, AT3G60450, ATCSLB05, ACD11, AT2G15690, AT3G10190, AT4G11680, AT1G52155,
AT4G17250, STP4, NUDT16, AT2G34200, AT1G75600, AT5G66562, AT3G07350, BGLU21, AT2G25430, RALFL27, AT5G54100, AT5G64130, AT2G26790, NS1, CYP77B1, ACLB-1, AT1G04425, AT4G23860, AT1G28000, MEE32, AT3G12650, CYP79A3P, AT5G52545, AT2G46170, ARAC5,
AT3G51642, AT2G04066, APC1, AT5G55132, AT1G21680, UMAMIT34, AT2G45810, AT1G65140, TEL2, TIF3B1, AT2G23450, INT1, PSAT, STN8, AT5G06450, AT2G37030, GLB1, AT4G11690, AT1G67855, AT3G62330, AT4G16670, AT5G07315, AT5G60000, AT1G15630, AT1G24735,
AT5G44360, WNK2, AT4G26980, AT1G19660, AT1G24350, ZAT11, APA1, CPK14, AT1G05894, AT5G37760, AT3G52480, AT5G36920, LOX3, AT3G10185, AT3G26950, AT1G76330, AT1G19930, DIR1, AT5G41580, CNGC9, AT2G36970, SCL5, AT5G56770, AT4G24805, AT5G25050,
LPA66, AT2G18600, AT1G22960, AT1G51000, AT4G05400, HA9, UGT73C1, AT1G07380, KUOX1, AT5G04810, AT5G15320, FUS3, AT1G18390, AT1G29680, AT1G04200, AT5G43403, UNE15, AT5G42860, AT3G57340, AT2G32030, AT3G05400, AT1G68650, SDG4, AT2G42420, AT5G01260,
AT5G58900, AT5G12410, AT5G59770, AT3G25480, AT1G18735, AT1G31510, AT1G04230, AT4G37550, CPN60B, ABCI19, PANK2, AT2G45940, AT4G18593, AT2G29710, RAB8C, AT5G49180, AT4G33160, PNC2, AT5G61040, AT4G22820, AT3G23750, RPA, AT5G57785, AT3G48380, AT3G52170,
RS31, WOX1, AT1G07220, AT1G63010, AT1G08280, AT1G53210, PRB1, AT4G27400, AT3G26440, AT1G16800, AT5G01870, AT2G39110, AT5G06590, KAT5, AT3G25795, SS1, AT1G35890, AT1G14270, RABC2A, AT5G38680, RPS5B, AT4G21140, GRP23, AT5G44050, AT4G13170,
AT3G23270, AT2G28240, AT5G58480, CM3, AT4G19360, NAC001, EXO70C2, AT2G17530, GRF7, AT2G44198, TCP11, AT2G42990, AGO4, AT1G52825, SBTI1.1, WRKY62, AT3G52765, AT4G39300, AT4G09649, AT1G27900, ARR3, AT4G11440, AT1G56230, NF-YC9, AT4G18725,
AT3G07930, AT1G67690, SAB, AT1G31450, AT2G25610, IMPA-8, AT3G02242, AT1G06470, AT5G06980, EMB2816, AT2G15630, AT2G42388, AT1G64628, RKD1, AT5G53710, AT1G63140, YAK1, AT4G05590, GSH2, AT1G73066, AT1G66760, ADSS, AT4G12830, AT3G08790, MIR172c,
AT2G18210, AT3G04560, AT5G57625, LSH2, AT5G59050, AT3G60238, AT5G38710, MYB107, AT3G27870, AT2G03821, SKdZeta, AT3G24068, AT1G30720, AT5G56690, AT5G39560, CAD9, AT3G31051, SGB1, AT3G24030, AT1G29740, AT5G19930, AT4G29680, AT3G24070, AT2G30190, AT1G64820,
CSTF64, XIG, AT5G02240, AT1G79970, AT5G13890, AAE15, AT4G20325, AT1G54110, AT5G20030, AT2G33255, AT3G12410, TTL, AT1G19060, AT1G78260, SMC2, AT5G41612, HAF2, HIPP21, SLT1, AT1G29785, AT2G42960, MSRB1, EMB3141, AT1G35180, iPGAM1,
ATE2F2, GLP8, AT1G19485, AT5G43690, AT1G77460, CDKB2;1, CYP711A1, AT4G28290, HAT2, AT3G02860, TOPP4, EOL2, AT5G12150, NPSN13, RDUF1, AT1G50220, AT1G76240, VPS2.3, AT2G47280, AT5G66220, AT1G19370, VPS45, sks16, RA-5, AT1G44080,
LCR4, RTL2, AT3G47380, ILL6, AT5G23920, AT1G31550, PSAD-1, AT1G74790, AT5G52380, TRM30, AT1G22410, PHT1;2, EXL2, AT5G19130, AT3G02468, AT1G64255, ADR1, HIPP25, AT4G26280, AT1G04670, TCP-1, AT3G22510, WNK4, CYSB, AT5G43180,
AT3G57310, PRX52, LTPG1, AT1G32415, AT5G40460, AT3G52520, AT2G08986, AT3G05670, LACS6, ACX3, ACS2, SWEET10, AT3G02880, TBL19, AT5G11980, PRP40B, TPX1, AT3G15080, AT5G24340, AT1G24062, GA20OX3, CPC, SCPL45, AOP3, AT1G21540,
AT2G37870, AGL13, AT5G39900, AT3G46850, AT1G34420, AT4G18660, AT2G17990, AT1G69150, AT1G75800, SNAP33, AT5G63370, AT5G20890, AT4G11990, SHM4, CRU3, AT5G54067, AT5G02811, AT2G16750, AT5G44540, CRR28, GLP5, AT3G58830, BAN, BG3, AT2G26355,
AT1G08580, AT1G66070, HRS1, OFP11, AT2G02060, LACS9, AT3G15604, IAGLU, AT3G08636, YSL2, AT1G64600, AT5G23155, AT2G46150, AT1G04420, ELM1, PLP3b, AT3G50682, AT5G07150, SNRK2.2, AT2G33260, CYCD7;1, AT4G01290, AT5G65480, ELF4-L1, FLA1,
MYB53, AT5G40348, CSLA07, CYP94B2, CBR, NIG, AT3G22150, AT4G00905, AT1G53360, CASP2, TET3, APY1, AT1G01725, AT2G23110, KCS13, MYC3, HON5, AT4G16855, EXPB2, AT5G40880, AT3G30235, AT4G36470, AT1G07660, AT4G33170, AT5G11480,
AT2G42360, PPI2, EXPA5, AT5G16720, PRP1, LYK5, AT4G35985, HMG1, AT3G21950, HIK, AT1G35780, RCE1, AT4G38980, AT3G23450, AT1G33290, MEE44, AT1G30755, AT5G22810, AT1G24290, EMB3003, AT4G10780, NF-YC7, AT3G42150, AT5G61340, AT2G34740,
KPHMT1, AT1G23180, UGT85A2, AT1G12411, AT5G54210, UMAMIT29, NPGR2, DFB, ORP1A, AT3G44450, CRF12, AT5G55970, AT4G01410, AT4G34360, AT1G10890, AT3G29300, AT1G22550, BRL3, AT1G78400, TRA2, PCAP1, AT5G57655, AT5G03700, AT2G31210, AT2G44410,
AT5G42223, AT3G09760, HAM2, AT2G15170, PEN3, AT4G14301, AT4G39550, AT4G14810, AT1G68960, NPGR1, MAMI, AT2G36570, AT2G01275, AT1G73350, AT3G20850, NPR4, AT1G56540, AT3G07920, STZ, PHB1, AT1G61780, YLS5, CAM6, AT5G41130, AT5G35930,
EME1B, ETR1, CPSF73-II, AT1G01630, AT3G06240, AT4G22490, TOPP6, AT4G38660, AT4G36460, AT5G50175, AT4G31210, AT2G22220, AT2G41970, AT3G24250, AT1G13500, AT3G05602, AT1G65907, AT1G62450, RS2Z32, AT2G04400, AT4G16180, CYP709B1, AT4G10070, AT5G15254, AT5G05060,
AT5G45760, URE, AT2G22370, AT4G27130, NRPB8B, AT5G14150, SQD1, G6PD2, IPT8, AT1G22860, AT2G28540, AT5G55855, AT2G33940, AT3G15358, AT1G14890, RRP41, AT1G57850, AT3G32896, AT1G32630, AT5G65530, AT1G05562, AT4G27745, AT5G26700, AT4G14090, AT4G16230,
AT1G04500, AT4G32330, AT3G01940, AT5G05435, NAC090, AT4G02120, TIM9, AT5G11730, AT5G08415, AT3G23460, AT2G20780, EXPA8, AT5G10560, AT1G28250, AT5G37290, AT1G76230, ELC, POB1, AT3G57620, AT1G02630, LHCB6, AT5G49140, AT1G11010, AT5G42060, AT5G67050,
AT5G65580, AT3G25221, GLYR1, NPC2, AT4G00200, AT3G60150, AT4G26940, AT2G27740, AT1G04171, AT4G01730, OFP16, AT1G75960, AT5G02060, AT5G11620, AT3G54000, AT2G11851, PSK3, AT3G60075, AT1G15825, Tudor2, AT2G32090, AT4G30680, AT2G17680, FATB, AT4G10815,
AT4G05030, AT2G27285, AT2G24560, AT2G20030, SERPIN1, AT3G58300, AT5G48310, AT2G34460, EXP3, AT1G15830, AT4G01860, ANX2, AT2G24645, SYP61, AT5G43190, AT4G20690, IAA31, AT1G04490, GPAT4, AT1G48150, AT1G62190, AT5G44040, AT5G60335, PAB6, TOP1ALPHA,
AT1G28690, EMB2745, PLDBETA2, AT5G40190, AT1G70630, AT4G21630, AT5G34780, AT2G35637, CPK18, AT3G24510, AT1G66830, GTR2, PIF4, AT3G01580, PyrD, AT5G43930, AT1G11360, AT4G00893, UBA2A, AT3G15251, AT5G25360, LTP3, AT3G05230, AT2G24170, DAR4,
AT5G50420, MAN7, AT1G11070, SPP1, AT3G45850, AT5G09850, AT1G14345, AT3G60680, RDM4, AT5G42310, TLP11, AT2G44430, VAMP713, AT4G14120, AT3G44800, APPR6, AT1G50770, SIP1A, AT2G27410, AT1G25520, ADL6, AT2G22180, AT1G54610, PDF1.2b, AT1G34575,
UBC16, AT1G01230, AT3G05936, AT1G69190, AT5G14410, AT3G45320, AT1G05650, AT5G07970, AT3G48020, AT5G06560, AT4G01700, AT3G23040, AT1G72120, AT5G57270, VPS46.1, AT1G69890, AT2G35580, AT2G26692, MIOX1, AT1G33230, AT2G47500, DCP5-L, Hop2, UCC1, AT3G02740,
ABF2, AT4G02940, AT3G27630, AT3G27640, BXL2, AT2G14710, AT3G54980, AT2G38070, AT5G53420, AT1G48870, CHX21, ATP5, AT3G07700, AT2G04410, AT5G11000, AT4G28181, AT1G73760, AT4G09587, AT1G20280, CSLD4, AT4G16530, AT1G79890, CASP5, AT2G36261, AT3G06390,
AT3G24840, BR6OX1, AT5G50360, AT3G46450, AT2G30985, AT1G14430, AT3G62640, AT1G14170, BETA-OHASE 2, AGT2, AT3G52490, AT2G34510, YUC11, AT5G37310, AT3G20270, UMAMIT37, AT1G54700, AT1G63310, AT2G16245, CRH1, AT1G29380, AT2G16630, AT3G54250, AT5G18760, AGP19,
AT3G44704, AT5G65900, AT5G09620, IAA29, AT4G05340, AT5G09450, RPS2, AT1G76630, ESP, NIP1;2, AT2G43375, AT5G10740, ATM, IAA14, AT4G34500, AT1G50270, EMB3135, EXPB3, KEG, AT2G26780, CLE4, AT5G47350, AT5G42440, AHL20, RAN4,
BPC6, AT5G63190, GATA12, AT4G24610, AT3G57072, CES101, AT3G61678, PUB39, AT2G21530, AT1G53780, EMB2795, AT4G28400, CLPB4, SPK1, AT5G44550, AT3G18950, TAF14, AT2G21110, ATHXK4, LCR66, GSTU8, BGLU45, AT5G01015, EIF4A-2, MEKK3,
AT3G16851, AT3G11460, AT3G45638, AT5G15300, AT2G23690, IPT1, AT1G48280, AT3G10200, HSP17.4, AT1G77746, AT5G61180, AT3G14340, AT1G55210, AT3G23300, AT5G66230, AT2G24460, AT2G23834, AT3G14360, AT5G64950, MIR865, ORC1A, AT4G09810, AT2G17880, AT3G03940, MYB6,
AT5G46100, AT2G30350, NF-YC8, AT2G37680, AT5G58150, AT2G19730, AT2G28960, CNGC16, CLPS5, MIR869, AT1G70990, AT3G14320, AT3G44960, AT4G16190, ENDO3, AIG2, AT3G13770, AT4G39345, AT5G64450, AT1G32980, AT4G18670, AT5G36210, WRKY28, AACT1, ILL2,
LRB1, CTF2B, AT5G19473, AT5G22720, LUP1, AT3G12590, AT3G13990, BCAT-2, AT5G27530, ELF4-L4, UBC28, AT5G64110, ABCG35, AT5G24130, AT2G28570, scpl42, AT5G03100, AT1G58007, UGT85A7, MIR828, AT4G28362, AT2G37700, AT1G01710, COB, AT1G31490,
AT1G32928, IRX6, AT5G40710, ATX1, AT3G41768, AT2G31040, APX5, ERD9, AT3G58440, TPPG, AT3G27410, AT2G06500, AT1G67700, AT2G34970, AT2G27730, AT3G28660, AT1G05040, EXO70A1, AT2G01023, PGM, AT1G30080, AT5G17820, AT3G06145, GCP4, AT4G03380,
AT1G08040, AT5G24500, AT5G05320, AT4G12500, AT5G09820, AT5G19580, OCT1, AT4G17950, BPM2, AT2G14760, ACHT3, AT3G10845, AT3G49740, AT2G16535, PIP1;5, RID2, CRL2, AT3G11560, AT4G26380, LAC3, AT1G80230, AT5G62930, SNL6, ABCG37, AT4G36808,
AT3G07480, RAP2.6, TIFY8, AT1G72720, AT3G19002, PP2C52, AT4G23740, AT1G15240, AT5G50330, AT1G66810, AT1G65000, KNAT3, AGP30, AT1G09010, AT3G45220, AT1G61400, AT4G25580, GRF12, AT4G35690, GSTU3, AT1G33470, ABCG8, GEM, AT5G61510, PPD6,
EXPA9, B ALPHA, AT4G28150, ARO2, BCE2, MIR165a, AT2G44630, AT5G52547, AT1G62080, AT3G23760, CKB2, OFP5, PUP2, HSFB3, AT4G28180, AGP11, AT3G04854, TSK, PSRP6, NIP4;2, ACR3, AT4G29260, AT3G26235, AT1G30760, NLM1,
AT3G61810, AT1G01570, TOC1, AT5G03920, AT4G34310, AT5G48320, AT5G49152, AT1G20680, AT5G41860, AT5G19940, RGF1, AT3G24850, SR45a, CASP, AT1G61050, IAA28, AT1G57613, GLP4, ENT1, TWN2, ROC2, AT2G21480, CIPK8, BZO1, AT4G15075,
AT3G09010, AT1G19715, GA2, OGG1, DCF, AT5G01470, AT4G15840, AT2G27900, AT2G17033, AT3G29280, AT1G76370, GSTU7, TAP38, AT2G01460, AT3G50650, AT1G19070, AT4G05250, AT5G25040, AT3G13590, AT5G22820, AT5G15910, AT3G53075, ENODL5, WLIM2b, PIN7,
LACS8, AT2G42480, ABCB18, EIF4G, AT5G25630, MORF3, FUT5, AT1G53200, WIN1, AT3G01520, AT4G19610, AT4G12290, DTA4, AT1G66850, AT1G65295, ASAT1, AT5G40270, RBL14, AT3G10912, DMP7, AT3G03430, AT4G23885, RGF7, AT1G54070, AT4G17280,
AT1G72200, ABS2, AT1G52180, LCR84, AO4, MAML-4, ABCA8, CYP86A1, UGT84A1, AT1G18760, AT5G39471, AT4G32285, RR19, AT3G21351, CLPC1, AT4G39580, AT2G01800, AT2G17760, AT1G68420, AT5G40980, AT5G09880, AT2G31370, UVR3, GEX2, ATXR6,
AT5G44910, PMM, AT5G13520, AT5G63200, AT2G37670, emb2191, AT4G24130, AT1G63080, AT1G68110, AGL101, AT1G26220, AT3G29430, AT1G13350, EMB1873, AT2G05540, AXR1, AT1G74055, AT3G44850, AT3G49550, AGP2, AT1G34160, BCCP2, AT3G18230, AT4G39840, PRS3,
ISU1, AT4G32440, JP630, AT5G61835, RAN3, PPI1, ASPGB1, AT4G25600, AT3G48960, AT5G21910, AT5G55620, GAPA-2, RPD1, AT2G41710, AT4G08270, GGH1, AT2G46160, AT1G06240, AMSH2, ATG18D, AT3G52285, AT3G43670, AT1G80970, AT5G03120, AT1G69340,
AT1G56020, AT4G25740, AT3G45040, AT1G72410, KTF1, AT3G56130, AT5G22200, EMB2773, UNE9, AT2G22340, HSL2, AT5G13070, AT3G04930, AT2G36410, MIR848, Cand8, AT3G05725, AT4G31200, AT5G10660, WRI4, ET2, AT1G24600, MLP34, AT1G14640, CYP71B31,
AT2G15695, MYB73, AT1G03590, AT2G22520, AT5G55131, AT5G40595, AT5G19730, HB17, MIR839, RD22, GSTL1, PRA1.A3, AT5G09480, PP2A-2, AT5G51950, RHA3A, AT1G80440, AT5G24810, rps15ab, AT4G33550, AT2G24480, HDA9, AT5G18770, 4CL5, AT5G08420,
AT3G57450, AT3G08810, AT1G12570, AT1G13780, FLA15, AT5G24460, AT3G17570, RR20, AT1G16510, AT4G10603, UMAMIT36, CPI1, CYCP4;2, AT3G06760, OTP81, AT3G21410, ALMT1, XCP2, TRX-M4, AT5G67488, PS1, IPP2, AT4G28770, AT2G46550, AT3G57840,
AT5G60060, IDD4, AT5G42850, AT1G75510, AT1G75720, HA5, TBL30, TAS1A, AT4G31620, AT5G22355, AT4G14819, AT2G07687, AT5G48360, SIEL, AT4G40085, AT5G49690, NAC057, AT1G61470, AT5G16040, AT3G61680, NF-YC1, XIK, bHLH11, AT1G49380, AT4G33720,
AT5G01712, AT2G35130, AT3G13760, AT4G02140, WIP2, HYH, PMI1, AT2G17580, IBS1, CYP702A1, AT1G15002, LARP6a, AT4G12980, AT1G04990, G4, AT5G57670, AT3G06150, AT5G01950, AtPOT1b, PERK7, AT4G02655, TBL15, AT4G28775, AT1G68080, M17,
AT1G17230, AT5G65925, PCME, AT1G50780, AT1G07740, AT2G41835, PRP4, AT5G01960, NHX6, AT1G28080, ALKBH2, AT1G12890, AT2G01330, AT4G23895, FHL, LRX2, AT2G35250, AT3G53730, AT1G12310, FC2, AT2G20970, AT2G21200, AT1G07500, ATB BETA, AT1G29370,
AT3G10980, AT4G35880, AT4G03113, AT5G26070, APD1, AT1G01305, AT3G27570, AT4G20030, AT3G14380, AT5G50500, AT1G58248, MPK11, AT5G57123, AT3G18235, AT1G71000, TUB6, AT2G35900, SCAR4, ZIP11, AT4G14320, THI2.1, AT2G42060, APS2, HDR, NTMC2T5.2,
AT2G46420, AT1G79190, AT3G23930, AT1G51990, SKIP3, AT3G16600, AT3G08570, AT3G18150, UVI4, AT1G17540, AT2G31215, AT1G23710, AT2G47115, LTPG2, MYB43, AIR9, AT3G49744, AT4G27652, AT5G60160, AT2G42485, RLP34, AT3G10030, AT5G25640, AT5G48570, AT3G17130,
AT3G24710, BBX19, CLE20, 4CL2, AT1G29030, AT2G22230, EDA1, AT1G19500, YLMG2, HCF152, AT1G15760, AT5G14120, RABA3, CEL5, AT5G15790, AXR4, CYCP4;3, AT5G05210, AT1G29520, AT5G09443, NFC5, AT5G48340, AT5G44572, PMI2, ARLA1B,
AT3G09980, SCL30, TPD1, SOS5, GN, RKL1, AT3G11800, AT3G44765, AT1G76954, CYP715A1, bZIP6, AT5G51770, CHR42, AGP7, AT3G29305, AT1G29240, AT4G13010, AT5G54630, AT3G58430, AT5G25240, AT2G43720, AT2G45860, AT5G02000, PRP39-2, ULI3,
RLP44, SRF1, AT3G62000, GID1C, AT3G53670, LOG3, AT5G46900, AT4G22230, AT1G50590

Family: MYB
Product: myb domain protein 31
GEO sample: GSM1925408
